# enoyl-CoA hydratase activity

Organism: Arabidopsis thaliana
Source: Gene Ontology annotations
Aspect: molecular function
Evidence codes: EXP inferred from experiment; IBA biological aspect of ancestor; IDA direct assay; IEA electronic annotation; IMP mutant phenotype

Catalysis of the reaction: a 3-hydroxy-fatty acyl-CoA = a enoyl-CoA + H2O. This reaction usually occurs in the reverse direction, leading to the reduction of the double bound of enoyl-CoA in position 2 or 3. Specific reactions catalyzed include: a 4-saturated-(3S)-3-hydroxyacyl-CoA = a (3E)-enoyl-CoA + H2O and a (3S)-3-hydroxyacyl-CoA = a (2E)-enoyl-CoA + H2O.

Genes annotated directly (5):
- AIM1 (Enoyl-CoA hydratase/isomerase family): enables, IDA PMID:10521521; IMP PMID:10521521; IDA PMID:20463021; IEA
- AT3G15290 (3-hydroxyacyl-CoA dehydrogenase family protein): enables, IEA
- AT4G16800 (ATP-dependent caseinolytic (Clp) protease/crotonase family protein): enables, IEA; IBA
- ECHIA (enoyl-CoA hydratase/isomerase A): enables, IEA
- MFP2 (multifunctional protein 2): enables, IMP PMID:10521521; EXP PMID:16507084; IEA

Further genes annotated to more specific terms (3):
AT5G59770 ECH2 PAS2

Identifier: GO:0004300
Synonyms: 3-hydroxy-fatty acyl-CoA dehydratase; 3-hydroxyacyl-CoA dehydratase; short-chain enoyl-CoA hydratase activity
Parent terms: is a hydro-lyase activity
Child terms with annotated genes: 3-hydroxyacyl-CoA dehydratase activity (7)
